LYRM9 (Homo sapiens): relations recorded in curated interaction databases

LYRM9 interacts with ALAD (BioGRID) [PMID 26287972]; HSD17B10 (BioGRID) [PMID 22496890].